# cholecystokinin signaling pathway

Organism: Mus musculus
Source: Gene Ontology annotations
Aspect: biological process
Evidence codes: IEA electronic annotation; IPI physical interaction

A G protein-coupled receptor signaling pathway initiated by cholecystokinin binding to its receptor on the surface of a target cell, and ending with the regulation of a downstream cellular process, e.g. transcription.

Genes annotated directly (3):
- Cckar (cholecystokinin A receptor): involved in, IEA
- Cckbr (cholecystokinin B receptor): involved in, IEA
- Cck (cholecystokinin): involved in, IPI with Cckbr PMID:8876222

Identifier: GO:0038188
Synonyms: CCK signaling
Parent terms: is a G protein-coupled receptor signaling pathway
Child terms with annotated genes: positive regulation of pancreatic amylase secretion by cholecystokinin signaling pathway (1)
